Organism: Drosophila melanogaster
Source: Gene Ontology annotations
Aspect: molecular function
Evidence codes: IMP mutant phenotype

Genes annotated directly (1):
- Recs1 (Recs1): enables, IMP PMID:34767445

GO term: pH-gated calcium channel activity
A gated channel activity that enables the transmembrane transfer of a calcium ion by a channel that opens in response to a change in pH.
Identifier: GO:0160126
Parent terms: is a ligand-gated calcium channel activity; is a pH-gated monoatomic ion channel activity
